Organism: Homo sapiens
Source: Harmonizome dataset Pathway Commons Protein-Protein Interactions
Set type: interacting protein
Association: protein-protein associations from low-throughput or high-throughput protein-protein interaction data
Measurement: association by data aggregation

Genes (60):
AFF1, BPTF, CCNT1, CCNT2, CDK19, CDK8, CDK9, CHD1, CPSF1, EAF1, EAF2, ELL, ELL2, ELL3, H3-4, ING1, ING2, KDM5A, MED1, MED10, MED12, MED13L, MED14, MED16, MED17,
MED20, MED21, MED23, MED25, MED26, MED27, MED4, MED8, PARP1, PFKL, PHF8, POLR1A, POLR2A, POLR2E, SMARCC2, TAF1, TAF10, TAF11, TAF12, TAF15, TAF1B, TAF2, TAF3, TAF4, TAF4B,
TAF5, TAF6, TAF7, TAF7L, TAF8, TAF9, TAF9B, TBP, UBC, UHRF2

Set: TAF13
TAF13 RNA polymerase II, TATA box binding protein (TBP)-associated factor, 18kDa. Initiation of transcription by RNA polymerase II requires the activities of more than 70 polypeptides. The protein that coordinates these activities is transcription factor IID (TFIID), which binds to the core promoter to position the polymerase properly, serves as the scaffold for assembly of the remainder of the transcription complex, and acts as a channel for regulatory signals. TFIID is composed of the TATA-binding protein (TBP) and a group of evolutionarily conserved proteins known as TBP-associated factors or TAFs. TAFs may participate in basal transcription, serve as coactivators, function in promoter recognition or modify general transcription factors (GTFs) to facilitate complex assembly and transcription initiation. This gene encodes a small subunit associated with a subset of TFIID complexes. This subunit interacts with TBP and with two other small subunits of TFIID, TAF10 and TAF11. There is a pseudogene located on chromosome 6. [provided by RefSeq, Jul 2008] (NCBI Entrez Gene Database, 6884)
Link: http://www.ncbi.nlm.nih.gov/gene/6884
